Set: SNU349
Species: Homo sapiens
Database: Harmonizome dataset CCLE Cell Line Gene Expression Profiles
Description: cell line derived from kidney (Cancer Cell Line Encyclopedia)
Set type: cell line
Association: gene-cell line associations by differential expression of gene across cell lines
Measurement: gene expression by microarray

High expression (603):
COXFA4L2, SLC6A3, ADAM12, NPB, ADAM6, SIPA1L3, PCDHB11, PCDHB18P, VEGFA, NDST1, PCDHB16, CCDC91, TSPAN2, NCOR2, CNN2, PCDHB10, EDIL3, KCTD11, PCDHB5, C5orf46, CALR, C1QL1, PGF, SSMEM1, OPTC,
ATG9A, PCDHB14, CA9, LPP-AS2, TGFA, TMCC1, PDLIM7, DEPP1, CHST14, ATP13A2, LOC100499489, NUCB1, AGRN, PNCK, LOC100129034, MYOZ3, ABL1, SLC6A8, MGAT1, LGI4, STAMBP, CCDC80, SYNPO, FTSJ1, LINC01554,
IFITM10, MROH2A, LINC00550, RNF215, CDC50A, IPO13, ADAMTS10, GADD45B, EFNA2, IFFO2, LOC286083, PVR, FLNA, ZNF395, CTBP1-DT, PCDHB9, BOK, CDK18, EDN1, EGOT, EGLN3, MOSPD3, LINC00102, FAM186A, SPOCK1,
C5orf15, TMEM92, APLN, CCN5, PDE6C, TGFB2, KLC3, MAP3K7CL, SGCE, ZNF358, SLC2A1, FOSL2, SLC38A5, ZFAND2A, ARRDC3, LPP, LOC729970, SLC19A4P, TTYH3, CHST3, SCARB2, TSPAN16, KLHDC7A, TGFB1, COLGALT1,
PORCN, TRAM1L1, MXRA7, PGRMC2, CRIM1, SIRPA, PRM3, ENPEP, SCTR, DBN1, SPINK13, CDK2AP2, GFRA1, CCDC38, PCDHB12, FAM217A, DDX41, FKBP8, HOXD11, TYW1, TNFSF9, HPCAL1, TBC1D9B, CANX, ACKR3,
INSIG2, TMEM200B, BNIP3L, CCNYL2, LOC440028, GLS, GALNT10, NXPH4, IGFBP5, LOXL2, QSOX1, HOXA-AS2, SSC4D, GNS, GAREM2, APC, TMEM45A, EDN2, NOL3, ACTN4, SH3GL1, GPR45, LOC100507562, SEMA5B, SLC8A1,
SUGCT, PIK3IP1, MATN3, LOC100288911, IL5, TUBA4B, TNS1, STEAP3, ADAM3A, NDN, SMIM3, PAM, KCND1, MDGA1, DMP1, MARCHF2, TUBB4A, MYH9, DGKD, PTER, NCAM1, ADGB, PTMS, DPY19L2, SFRP2,
PDE11A, BMPR2, SLC36A1, IL32, FCHSD1, ONECUT3, KRTAP2-1, EPHB1, ALPL, CNTNAP1, HSD17B14, TMEM214, STARD3NL, UBXN6, TSPAN17, FHIP2A, DMTN, PFDN1, PDIA5, NF2, PRB4, TGOLN2, RIC8A, DLX4, GRIN2A,
JOSD2, MYADM, P4HB, HTR3B, PCDHA3, LRRC37A3, HOXA4, ACTB, KIF3C, TUBA4A, PLBD2, FZD6, KCNMA1, PLPPR2, PJA2, GRINA, AOX1, SPATA25, PPP1R3B, APPL2, NEGR1, DNAH11, CACNG8, AP2A1, KCTD4,
B4GALT7, CRISPLD2, LOX, LOC151760, HCFC1R1, PLOD2, SH3BP4, CSH1, TMEM185B, LOC284379, RBCK1, LMAN1, GREP1, ZP1, LOC100287576, CYB561A3, LPCAT1, RNPEPL1, RPS6KA2, SELENON, SIK1, MGAT4B, TLL2, IL2, KRABD3,
NRSN2, IDUA, STK25, SLC15A4, YIPF5, HNF1B, PRKCSH, RASD2, PKD1L1-AS1, L1CAM, PXN, ADAM9, ANKLE2, HSPB2, RNF175, FSCN1, EPDR1, IAH1, DYRK1B, BRD7P3, CTDSP1, SAMD4A, GRID2, RFPL1, CDH4,
CD68, KDELR2, WIZ, CARMIL3, TNIP1, PALM, CTSD, POU6F1, VCAN, TMEM91, SLC39A13, GLIPR1, CCDC102A, SPMIP4, EDEM2, RMND1, TLCD4, TAF7, ELMOD3, OS9, SERTAD2, CERCAM, PCDHB7, DMBX1, CA12,
SLC35E1, KCNU1, DNAJB13, PNMA2, SLC4A3, TSPAN9, BICD1, ZYX, SHISA9, SFXN3, ITGAV, AKAP14, FAAP20, SRRM3, CNPPD1, LOC100126784, OLFML3, FZD1, GLYATL2, LOC100507507, LOC100506446, RAB11FIP5, HOMER2, TRAV39, ARHGAP1,
SMTN, TMED2, STAT2, HPS3, SPDL1, C8orf58, OTOF, IQCF4P, CDH16, RNF216, SMIM11, TLN1, LINC01963, ERGIC1, ANO6, NUDCD3, ABLIM3, FAABTP, WNT5B, SUGT1P1, SLC25A1, RALA, PPP1R13L, ASB11, ADAM10,
LOC100422737, SLC6A17, GPR83, GPR176, FKBP7, ZNF599, KCTD10, FLJ13224, KDELR1, NOG, HCG4, NRP2, PPP2R3A, SNX33, TBC1D23, TMED7, LOC100507487, POFUT2, LELP1, BTBD2, STAM2, TBC1D19, KCNH1, KNDC1, APH1B,
C8B, FAT4, TMEM63B, BET1L, GPR108, MPP4, ZNF366, LOC400940, NPR3, FGF11, AHNAK, ANKMY2, PDZK1IP1, NCBP3, LOC100506504, FER, PTCHD4, SCAMP4, CFAP97D1, LOC100506557, ARHGDIA, PCDH20, PSG2, PCDHB13, SSTR4,
EVA1A, KCNMB1, LMOD3, NUDT17, TAFA2, DHCR24, TCTN2, PSORS1C1, NDRG1, MSTN, PCDHGB7, MYOG, APLP1, CPO, SYTL2, SERPING1, PHLDB1, TPM4, ADAMTS5, CORO1C, VMA22, SEZ6L2, LNPEP, MYO1C, TRAV6,
OBP2A, RNF151, RTL8C, ALDOA, GOPC, ABHD4, PDXK, TNFSF12, GPR137, CERS5, SLC6A6, RUSC2, DOP1B, OPN3, GRIN3B, PCDH10, ALKBH5, CEACAM19, SDF4, CD109, MSI1, CNOT11, HOXA3, BHLHE40, PBOV1,
TIMD4, PELO, LRRFIP1, GNAI2, TRAPPC1, CTSO, PPP1R9B, DMGDH, CACNB1, THUMPD2, PARD3B, ELFN2, NLGN4Y, SEMG2, PFKP, LRP6, SDC1, SOX1, P2RX4, SDK1, SORBS3, BMP1, TTLL6, FAM218A, SYNE1,
GBF1, SERPINE1, LOC100132891, GPER1, WDR87, SLC22A17, CFAP46, SLC29A1, SMR3A, MAN2B2, ADCY8, AGBL3, SLC35F6, ADORA1, ATP6V0E1, MTMR4, HK2, SLITRK2, CCDC185, TMEM127, ARID5B, NDFIP1, TLR3, P4HA2, SLC6A1,
HMGB4, SPAG4, IGHV3-72, ACTN1, B4GALT1, ERAP1, ABTB3, LOC100506489, CSNK1A1, RAB11B, SLC41A2, MAPK8IP3, PEDS1, CKAP4, KRT31, SLCO6A1, NAALADL2, ASZ1, DNAJB2, TNFRSF10B, TMEM59L, MMP24, TRAM1, ZNF580, HILPDA,
LTBP4, LBH, LRP1, RAB24, LOC100507311, AFAP1L1, TRAV13-1, EMX2, CBLN3, SMARCD1, KSR1, TNFAIP6, SEPTIN8, HLA-C, LFNG, TMEM44, SCAND2P, SCGB1C1, ESYT1, STAC, NLRP5, RGMB, SUN2, C4orf17, KLF11,
RETREG2, AP1M1, ILK, ZFP2, LRRC4C, AMELY, STING1, CFHR2, SLC35A4, TIGD6, MFAP3, MAP2K2, DGCR5, LOC100506870, ANO2, PKD2, ATP13A3, FABP6, IL15, BRSK1, PTGS1, ST20-AS1, ARF3, EFNA5, ZNF836,
LOC100506526, FGFRL1, TBC1D17, TAPBP, KRCC1, IKBIP, EHD2, CFAP47, TNNT1, C1R, CCL7, LINC00226, FLJ31356, DIRC1, FBXW4, SHANK2, PRKN, MAGT1, DCLK2, HOXC10, CPQ, AGPAT1, LOC100631378, KCNC2, COPG1,
EBP, KCTD16, OPRPN

Low expression (1014):
FRAT2, COIL, GAPVD1, FASTKD5, TEX10, NOL11, SNAPC4, BOD1L2, IPPK, EXOSC8, ALX4, DRC3, INTS7, NUFIP1, MAGEC1, TRAV21, HAS1, SETD2, SLC22A9, ENTR1, TMEM186, RBBP8, EHMT1, SARS2, KLHL41,
UTP18, OR1J2, SCNN1B, CRY2, PRMT3, TSEN2, OCLM, RNF183, CARD9, DDX31, HACL1, CHCHD4, ADGRG3, KLHL40, RNFT1, MRPS28, NET1, DNAJA3, INTS6, SLC30A10, TAF5L, CHKA, GGT6, POU4F2, PSMG1,
PWP2, PRR35, POLG2, GPRC6A, OR7A17, HHLA2, SLC25A44, ZNF266, LINC00515, PPFIA1, TRAV34, OR8B2, FGG, TCAIM, OARD1, ESF1, NKRF, MCEMP1, UCHL3, TSEN54, PTPN2, ABCG5, NAA11, TSTD2, BTBD8,
SNRK, LOC285819, FANCM, TAF1A, FANCC, LOC100507670, RBMXL1, RBM18, NMRK2, DPH7, GRB2, KLHL18, CSE1L, TMEM69, NUP98, ZNF234, MTERF3, CHRDL1, ANGEL1, MRPL50, UCHL5, C4BPA, TTF1, PAX3, DPM1,
ZNF609, ZFP64, MRPS25, PPA1, NDUFA8, TUBGCP3, ADH7, NSF, TPM3, RAE1, POLR3E, TLK2, TOP1, YRDC, CNOT10, SIGLEC6, ELP1, POLR1C, ETV3, IDI2, TRDN, MTG2, RSBN1L, SCUBE3, ATRIP,
HSDL2, LRRC52, TTI1, RPAP3, NGB, OXNAD1, SURF6, TAAR2, DBT, ENOX2, SLIT2-IT1, USPL1, XPO1, ANKS1A, DHX36, ZFAND1, ORC5, FANCE, PGBD3, ADAT2, ZNF875, RNF114, GALNT17, PRDM10, BTBD16,
CSN1S1, TOMM6, LRPPRC, TIMM8A, PDRG1, ANGEL2, RBM26, GTF3C5, RCL1, TMEM176A, MTO1, NPAT, CCDC12, SNRPE, CCDC81, IGHMBP2, NAA16, CLUH, AIRIM, ACTN2, DCUN1D2, ADAMDEC1, WDR3, C8orf76, CEP295,
EBLN2, UTP23, ERCC4, ZNF667, PSIP1, OTUD6B, IL12RB1, QSOX2, GPCPD1, AMN, MOGAT1, C15orf40, SLC5A1, PAXBP1, EED, EWSAT1, ZNF831, GSTM5, ANAPC4, GNB3, FBXO10, UNC80, BRCC3, C1orf74, CTAGE11P,
CTAGE1, SCAF4, CCDC51, PABPC4, DAP3, THAP3, GAK, MTRF1, INTS10, AADACL2, PABPC1L2B, CIMAP2, NT5C1A, TH, NUBPL, MLIP, GID8, PMPCA, ABCC9, FLJ45513, ANKRD35, CEP76, ZNF189, TRA2B, COX6C,
TYW5, PUS1, ANAPC7, SUZ12, ATR, NDUFS2, FAM217B, POLR2B, FOXRED1, LOC154872, DCP1A, PAQR8, YY1AP1, ADCYAP1, INPP5B, NSD1, ZBTB26, MAMSTR, TDRD9, EXOSC3, MSI2, NEK8, CDK5RAP2, ZPBP, TRMT1L,
SEC24B, ELP6, CSTF1, THOC2, ZRANB3, ZNF34, OR4N4, NOLC1, LOC100507424, AIFM1, TGS1, MTNR1A, AGFG2, SERPINB5, SDAD1, TRMT61B, POLR3K, C9orf78, DIS3, OMA1, SMUG1, CDK5RAP1, KCNAB3, ZNF750, SMC3,
KCNIP1, CDK12, TMED6, CIAPIN1, SURF2, PPP1R10, CCT8, SLX4, HSPH1, NEUROD1, SETX, TRIM51, MRPS31, ZNF684, CFAP276, LOC149373, CCDC66, TBC1D24, OXSM, PPP1R27, DDX5, TP53RK, NCBP1, ZNF207, ELOA,
FHDC1, NUP133, CLEC10A, IGHV2-5, DHX35, GLMN, PDE7A, MC4R, NDUFAB1, DYNC1LI1, DMRTA2, SECISBP2, PSMB7, CCDC18, LINC02145, SDHAF2, LAG3, MMUT, CHTOP, LOC340074, PHF2P1, CST13P, KIF5A, UVRAG, OR8D2,
ZNF295-AS1, MTPAP, NAA35, SPATA13, CDC40, ZNF830, DDX23, TRIM11, MAP6, WRNIP1, ZACN, TBCD, PYGM, ANP32B, PNMT, PALB2, ZNF200, CPSF2, OTUD4, CUL3, TGDS, AFG3L2, SSX2IP, COA5, RPAP2,
OBI1, PPAT, TUFM, MRGPRX2, ZC3H8, RIOK1, WDR5, SEC14L5, MAK, ADAM2, CTCF, PROX2, EDC4, CRYBB2, CCDC197, FIP1L1, LOC100128840, ACTR3B, ZMYND19, EME1, PCDHAC1, MIGA2, ACTR8, AKIRIN1, MRPL46,
RHCG, CNTRL, CSTF3, SCRIB, ZNF497, ZNF326, NDUFS3, TAB1, ZNF696, SHE, PIAS1, TEFM, HIBCH, TRPC2, TOGARAM2, NR2C2, NDUFAF6, WDR4, LOC286190, LOC100507291, FBXW2, DUS2, NOS3, SULT4A1, RSL1D1,
NCOA3, PDE8B, MLN, TAF5, ZC3H10, RRS1, TMEM33, TRMT13, CSKMT, UTP14A, SIDT1, C1orf35, PRPSAP2, TRUB2, INHBC, SSH2, TOR2A, RBBP6, KRTAP4-3, RPS6KC1, SRPK1, NLRP9, XPO4, PAPOLA, NEK4,
TRMT44, SLC7A9, UBA3, ZNF786, RPF1, CEP192, MSS51, YTHDF1, SCP2D1, OR10C1, PAXBP1-AS1, CMC1, STAT5A, ALAS1, INTS14, ANKRD34C, CCDC43, TFB2M, MRPL24, ABRAXAS2, TWNK, HTR2C, GFM1, DNMT1, PDIK1L,
MROH1, DMAC2L, HIRA, DONSON, BPIFA1, PRPF4, NUBP2, ATP6V0A2, EML6, HCG18, TRIM10, PPCDC, PNPT1, TFCP2, UCP1, ABHD17B, GART, TCF21, MTIF2, THRAP3, SLC25A18, PDCD7, KLHL15, TADA2A, DCTN5,
GK, BAG4, NOP56, SLC25A33, WDR64, ZNF418, SMC5, UBR5, TMPRSS11D, ATXN7, PRRC2C, FLJ38379, LOC284865, BDKRB1, SLC30A1, CTXN3, RAB14, SURF1, NAT10, RNF208, AKAP1, C9orf85, BPNT1, URB2, WDR53,
ECPAS, FASTKD3, EIF4A3, EDRF1, EPC1, LEO1, PBRM1, BCCIP, CARD18, VCP, KLHDC7B, ZNF488, BCL2L11, CKMT2, PTGDR, ARMC3, XPO5, TARBP1, THUMPD3, PMCH, SPOUT1, NDUFB5, DPEP2, SUPT16H, SEH1L,
PPP1CC, DACH2, MAGEB1, NUDT15, STXBP3, LCN15, MTBP, KCNE1, DCAF8, RECQL5, DDX10, LOC100506858, ZNF691, TPTE, LGR6, KARS1, FIMP1, ETNK1, MAGEA8, PRRG2, TRMU, MRPL13, ERCC6, CAPN13, MIS18BP1,
B3GALT1, ACRBP, SLCO5A1, CYCS, PRR9, ENO1-AS1, SCAI, LOC100505932, UBN1, STRIP1, NICOL1, CENPF, FGF7, NLK, SETDB2, FNTA, SLC24A3, GPLD1, SSB, GOSR1, POLR2K, P2RX1, BICDL1, ZFR2, LINS1,
HAUS3, BCAR4, IL40, SLC6A14, MKRN2, NFATC3, TMEM204, TASOR2, ZNF670, GPR34, THAP9, TPSAB1, CYP1A2, H4C8, GJA10, MAB21L4, DYDC1, TSC1, RMDN2, ENDOG, TNPO1, FGR, LOC100506405, INTS8, NR1H3,
DHODH, NXF1, RIPK3, ACTL7A, RPIA, ZDHHC4, LOC155060, CHAC2, TDP1, HEATR1, CHODL, DNLZ, FASTKD1, CYP2C19, PCDHGC4, ADCK1, ZUP1, ZFP69B, CTH, EYA3, ACTRT2, DEFB125, CEBPZ, FIRRM, FDXACB1,
GNL3, BATF2, ARHGEF7, SLC16A11, PATE2, COA6, PANK1, FGF14-IT1, DLEU2, LOC100507564, HSPBAP1, NFX1, PTRH2, RSKR, GDAP2, KRT6C, EPHA5, CACNB2, RFC3, RBM5, ARHGAP19, DENND1A, EXOSC2, UBAP2, METTL25B,
GCOM1, SH2B2, CHAT, RNF38, ALKBH1, CLDN7, LOC100506929, DHFR2, LINC00901, AVPR1A, ZNF273, TACO1, DCAF13, AVP, AP3D1, PSMD4, TEX19, MTREX, RWDD2B, MAGOH, GTPBP4, DSC1, MFHAS1, PSME4, PIGU,
FRMD8, SCGB2A2, PRKAA1, S100A7A, LINC02877, TRIM39, CPSF3, TTLL4, ITGA10, CEP250, FAN1, SNORA74A, PSMA5, ADAM29, RD3, CXCL6, KRABD5, EXOSC4, POLE2, LUC7L3, ZNF850, NIPAL4, HARBI1, NOX3, SELENOH,
POLR1B, PRDM10-DT, REXO4, ECHS1, GH1, MYLIP, GZF1, USP6, TASP1, EOMES, SLC7A14, UBAC1, LOC648691, SEC16A, SHPRH, PDHA2, XPNPEP3, HNRNPC, LSG1, EXOSC7, ARIH2, LOC401442, ZDHHC20, TMEM70, MED27,
APTX, TDO2, ZNF211, TAF1, DHTKD1, CLPX, USP24, LOC100128993, NDUFAF4, SMG5, TIGD2, DDX28, NUP88, ARPC5L, RGS2, AFG3L1P, PINX1, CWF19L2, DCAF7, NELL1, MED4, RTTN, MTOR, PTCD2, FXN,
METTL3, PPIG, CRACR2A, RASGRF1, DUT, CLVS2, CHRNG, LINC01555, DHX9, DCAF1, SF3B1, RSRC2, LY6S-AS1, STPG4, TAS2R50, CCNE2, MEGF10, KBTBD6, ADAT1, BCORP1, LINC02907, LOC100506713, ATP5MG, RUVBL1, TMED8,
TRIM37, GTPBP8, KCNIP2, ALG5, NDUFB9, DOC2A, LHFPL4, PSPC1, UBA2, FBXO28, FBXL7, NOM1, ZNF233, SLC25A19, OR51B6, UTP4, COX15, GPALPP1, HIGD1A, BDNF-AS, LARP4, PPIL1, CENPS, ZBTB35, PKD2L1,
MPHOSPH8, MSR1, TEC, SETDB1, TMPRSS6, LIG4, MIR646HG, GK5, CPNE6, WDR75, RUBCNL, KAT2A, KDM8, ALKBH8, CHRNA6, ANKRD17, ITPA, KCNJ1, NUDT21, MATN1, CDYL, PEG3, SP2, TJP2, ASGR2,
DPM2, EIF3H, CEP350, SPON2, ILKAP, SEPHS2, KNOP1, LY6G6C, NAE1, TRIM33, DMRTB1, MRE11, PLAGL2, ULK3, ZP2, L2HGDH, IL17D, DARS2, PARS2, LOC100130815, SPINK2, UBQLN1, FUBP3, GON4L, TM4SF20,
MIR4500HG, HELLS, CCT8L2, PIRT, LOC100505978, LOC81691, FMO3, ASH1L, KRTAP9-3, PIN4, PHLPP1, LOC100506379, RTRAF, NDC1, USP12, C1QBP, LARS2, WDR43, SLC22A7, LOC100505776, KRTAP11-1, MRPS30, TARS2, GPBP1, VRK1,
SH3GL2, LOC100507462, MLLT10, SMG1, SKA3, COG2, GCM2, PPP6R3, RFWD3, MIR7-3HG, MAP10, SIGLEC1, NPEPPS, TRIM66, MCMBP, GNPAT, NRSN1, LTO1, CD1C, ZNF800, RNF8, LOC100128164, CNR2, AUNIP, TNR,
OGFOD1, WDR89, OSCAR, ISCA1, CFAP45, SUSD1, FARSB, SND1-IT1, LINC00174, NHERF4, HS3ST5, MAGEC2, IFRD2, LOC100506860, MRPL36, MCUR1, MGA, PPIE, ATPAF1, MRPL58, LEFTY1, WNT10A, RRP15, LOC100130428, SAMD12,
H4C6, TRAP1, NCAPD3, METTL6, CABLES1, RSF1, MALAT1, AARSD1, STON2, DENND4A, SASS6, KCNE5, G6PC2, LDHC, POMK, LAMB2P1, NUP35, FXR2, ADAD2, SNRPD3, CLDN17, BAZ1A, RPS6KB1, BLM, MEFV,
PON1, SNORA25, CMKLR1, THAP6, PRIM1, ZBTB43, MS4A3, TFAM, VCPKMT, SHISA6, INO80D, MARS2, NCOA6, SRRM4, NVL, TIMELESS, OTUD7A, ZNF507, THSD7B, AP1AR, HSD17B1, AFG2B, HPS5, SERBP1, SAMSN1,
MLX, NAA15, BEX1, JAGN1, ATP5PB, DIMT1, TUT4, LOC283856, CPNE1, KYAT3, DHX8, DUSP12, LIN54, LZIC, EXOC6, NDUFS6, POLR3B, LOC440434, AFMID, LIAS, PDCD2, NT5C2, PAN3-AS1, PRCD, C11ORF48,
YLPM1, MRPS18B, SFMBT1, R3HCC1L, MRPL16, RPRD1B, KCP, NUP188, DDX59, LOC643085, SMNDC1, TMEM207, MIS12, PPWD1
